Organism: Homo sapiens
Source: Human Protein Atlas (part 2 of 2)

Genes, continued:
- POLR3A: (cell type enhanced, 129.9 nCPM)
- NAP1L3: (cell type enhanced, 29.9 nCPM)
- NR3C1: (cell type enhanced, 1168.5 nCPM)
- MINAR1: (cell type enhanced, 38.3 nCPM)
- GAL: (cell type enriched, 666.4 nCPM)
- ENSG00000289281: (cell type enhanced, 2.0 nCPM)
- TENM4: (cell type enhanced, 650.5 nCPM)
- ENSG00000267952: (cell type enhanced, 4.5 nCPM)
- DNER: (cell type enhanced, 567.5 nCPM)
- WDR19: (cell type enhanced, 215.5 nCPM)
- GALNT17: (cell type enhanced, 1224.2 nCPM)
- PCDHB4: (cell type enhanced, 17.9 nCPM)
- PGR: (cell type enhanced, 349.7 nCPM)
- ARHGAP36: (group enriched, 150.5 nCPM)
- MAPK8IP1: (cell type enhanced, 64.0 nCPM)
- RTL5: (cell type enhanced, 25.1 nCPM)
- NALF1: (cell type enhanced, 7761.0 nCPM)
- HIP1R (huntingtin interacting protein 1 related): (cell type enhanced, 168.4 nCPM)
- ANKRD18A: (cell type enhanced, 131.8 nCPM)
- GNRHR: (cell type enriched, 406.2 nCPM)
- RAB3C: (cell type enhanced, 615.1 nCPM)
- ALK: (cell type enhanced, 1017.9 nCPM)
- CLNK: (cell type enhanced, 625.7 nCPM)
- TSPEAR: (group enriched, 119.8 nCPM)
- PCDHB13: (cell type enhanced, 8.4 nCPM)
- AHI1: (cell type enhanced, 2329.2 nCPM)
- ENSG00000290316: (cell type enhanced, 14.7 nCPM)
- CPLX2: (cell type enhanced, 82.7 nCPM)
- GABRG2: (cell type enhanced, 105.3 nCPM)
- RAB3B: (cell type enhanced, 1074.8 nCPM)
- NELL2: (cell type enhanced, 815.0 nCPM)
- ZNF697: (cell type enhanced, 44.8 nCPM)
- GPR173: (cell type enhanced, 142.3 nCPM)
- BICD1: (cell type enhanced, 599.9 nCPM)
- NPTX1: (group enriched, 33.7 nCPM)
- KNDC1: (cell type enhanced, 147.7 nCPM)
- SEZ6L2: (cell type enhanced, 223.9 nCPM)
- SSC5D (scavenger receptor cysteine rich family member with 5 domains): (cell type enhanced, 77.3 nCPM)
- NRCAM: (group enriched, 769.9 nCPM)
- ZNF331: (cell type enhanced, 1560.8 nCPM)
- TRHR: (group enriched, 18.2 nCPM)
- GHRHR: (cell type enriched, 662.9 nCPM)
- PPM1L: (cell type enhanced, 1704.7 nCPM)
- POU6F1: (cell type enhanced, 56.5 nCPM)
- SEMA4F: (cell type enhanced, 18.8 nCPM)
- ADAMTS2: (cell type enhanced, 183.6 nCPM)
- SHANK1: (cell type enhanced, 44.4 nCPM)
- GRIA2 (glutamate ionotropic receptor AMPA type subunit 2): (group enriched, 725.5 nCPM)
- SLC4A8: (cell type enhanced, 399.7 nCPM)
- BANP: (cell type enhanced, 259.5 nCPM)
- DNAI1: (cell type enhanced, 145.2 nCPM)
- ODAD2: (group enriched, 211.7 nCPM)
- THSD7A: (cell type enhanced, 970.3 nCPM)
- HTR1F: (group enriched, 1047.5 nCPM)
- CEP126: (cell type enhanced, 690.5 nCPM)
- IGFBPL1 (insulin like growth factor binding protein like 1): (cell type enhanced, 16.9 nCPM)
- GTF2IRD1: (cell type enhanced, 571.0 nCPM)
- SCML4: (cell type enhanced, 150.3 nCPM)
- CADM2: (group enriched, 4599.3 nCPM)
- PNMA2: (cell type enhanced, 48.9 nCPM)
- GPC5 (glypican 5): (cell type enhanced, 3182.3 nCPM)
- LRCH2: (cell type enhanced, 70.0 nCPM)
- LRRN2: (cell type enhanced, 93.5 nCPM)
- CSRNP3 (cysteine and serine rich nuclear protein 3): (cell type enhanced, 650.5 nCPM)
- CHGB: (cell type enhanced, 4712.6 nCPM)
- HYOU1: (cell type enhanced, 35.9 nCPM)
- DNM3: (cell type enhanced, 833.8 nCPM)
- SLC7A14: (cell type enhanced, 408.3 nCPM)
- FAM153A: (cell type enhanced, 113.1 nCPM)
- SV2A: (cell type enhanced, 34.9 nCPM)
- FAM131A (family with sequence similarity 131 member A): (cell type enhanced, 85.7 nCPM)
- FBXO41: (cell type enhanced, 44.9 nCPM)
- ZNF454: (cell type enhanced, 22.5 nCPM)
- COL28A1: (cell type enhanced, 378.5 nCPM)
- FAM53A: (cell type enhanced, 34.7 nCPM)
- ATP11A: (cell type enhanced, 1156.7 nCPM)
- GLI2: (cell type enhanced, 201.9 nCPM)
- CHD5 (chromodomain helicase DNA binding protein 5): (group enriched, 229.4 nCPM)
- ZSWIM5: (cell type enhanced, 331.9 nCPM)
- CRB1: (cell type enhanced, 306.5 nCPM)
- CDH22: (cell type enhanced, 55.5 nCPM)
- CROCC2 (ciliary rootlet coiled-coil, rootletin family member 2): (group enriched, 88.7 nCPM)
- HTR4: (cell type enhanced, 116.9 nCPM)
- PTPRN2: (cell type enhanced, 910.6 nCPM)
- TBXT: (cell type enriched, 3.8 nCPM)
- ZFR2: (cell type enhanced, 138.8 nCPM)
- SLC8A2: (cell type enhanced, 69.3 nCPM)
- ANGPT1 (angiopoietin 1): (cell type enhanced, 512.2 nCPM)
- ZC3H12B: (cell type enhanced, 713.3 nCPM)
- INSM1: (cell type enhanced, 50.1 nCPM)
- HES6: (cell type enhanced, 167.4 nCPM)
- MYO15A: (cell type enriched, 545.6 nCPM)
- AFAP1: (cell type enhanced, 389.9 nCPM)
- AGAP3: (cell type enhanced, 369.8 nCPM)
- TBC1D8B: (cell type enhanced, 148.4 nCPM)
- PCDHB12: (cell type enhanced, 13.4 nCPM)
- B4GALT6 (beta-1,4-galactosyltransferase 6): (cell type enhanced, 188.4 nCPM)
- CFAP47: (group enriched, 685.9 nCPM)
- ARPP21: (cell type enhanced, 352.1 nCPM)
- PCSK1: (cell type enhanced, 182.3 nCPM)
- C14orf39: (cell type enhanced, 216.5 nCPM)
- RXRG: (cell type enhanced, 143.4 nCPM)
- PCDHB3 (protocadherin beta 3): (cell type enhanced, 7.1 nCPM)
- SIX6: (group enriched, 46.1 nCPM)
- POMC: (cell type enriched, 97131.2 nCPM)
- RPS6KA6: (cell type enhanced, 248.8 nCPM)
- DZANK1: (cell type enhanced, 106.9 nCPM)
- MRAP2: (cell type enhanced, 43.8 nCPM)
- B3GALT5: (cell type enhanced, 69.1 nCPM)
- NNAT: (cell type enhanced, 863.3 nCPM)
- CFAP61: (group enriched, 242.4 nCPM)
- SYP: (cell type enhanced, 117.9 nCPM)
- NRK: (cell type enhanced, 150.9 nCPM)
- KALRN: (cell type enhanced, 812.9 nCPM)
- GPR149: (group enriched, 266.2 nCPM)
- GPRIN1 (G protein regulated inducer of neurite outgrowth 1): (cell type enhanced, 12.0 nCPM)
- ZNF860: (cell type enhanced, 32.0 nCPM)
- VWDE: (cell type enhanced, 256.8 nCPM)
- KSR2: (cell type enhanced, 1078.3 nCPM)
- RIMS4 (regulating synaptic membrane exocytosis 4): (cell type enhanced, 37.8 nCPM)
- NR3C2: (cell type enhanced, 1145.4 nCPM)
- CNTN4: (cell type enhanced, 1420.6 nCPM)
- PHACTR1: (cell type enhanced, 1800.0 nCPM)
- PTN: (cell type enhanced, 947.1 nCPM)
- NELL1 (neural EGFL like 1): (cell type enhanced, 378.6 nCPM)
- OR2L5: (cell type enhanced, 4.0 nCPM)
- UNCX (UNC homeobox): (cell type enhanced, 2.2 nCPM)
- PRLHR: (group enriched, 48.1 nCPM)
- APBA1: (cell type enhanced, 178.8 nCPM)
- AGBL4: (cell type enhanced, 3501.1 nCPM)
- MYT1L: (cell type enhanced, 1427.3 nCPM)
- KCND3: (cell type enhanced, 379.5 nCPM)
- NR0B1: (cell type enhanced, 21.7 nCPM)
- ENSG00000255835: (cell type enhanced, 14.6 nCPM)
- SYTL4: (cell type enhanced, 584.9 nCPM)
- COL6A6: (cell type enhanced, 265.2 nCPM)
- BRINP2: (cell type enhanced, 60.8 nCPM)
- QSOX2: (cell type enhanced, 120.7 nCPM)
- MARCHF11: (group enriched, 503.0 nCPM)
- PCSK1N: (cell type enhanced, 1037.9 nCPM)
- CYP46A1 (cytochrome P450 family 46 subfamily A member 1): (cell type enhanced, 163.2 nCPM)
- REEP2: (cell type enhanced, 35.7 nCPM)
- CRACDL: (cell type enhanced, 248.2 nCPM)
- LANCL1: (cell type enhanced, 221.7 nCPM)
- PITX2: (cell type enhanced, 90.1 nCPM)
- ARMCX5-GPRASP2: (cell type enhanced, 4.3 nCPM)
- TMEM178B: (cell type enhanced, 1488.8 nCPM)
- NOVA2: (group enriched, 29.1 nCPM)
- STOX2: (cell type enhanced, 882.6 nCPM)
- ELAVL3: (group enriched, 63.8 nCPM)
- NPIPA5: (cell type enhanced, 1.1 nCPM)
- NDNF: (cell type enhanced, 143.2 nCPM)
- PTPRD: (group enriched, 1829.1 nCPM)
- MEI4: (cell type enhanced, 78.0 nCPM)
- NDST4: (group enriched, 70.3 nCPM)
- TBX19: (cell type enriched, 634.5 nCPM)
- HLCS: (cell type enhanced, 516.4 nCPM)
- UNC5A: (cell type enhanced, 22.2 nCPM)
- TNFRSF25 (TNF receptor superfamily member 25): (cell type enhanced, 74.1 nCPM)
- KCNIP4: (group enriched, 7154.2 nCPM)
- BBS9: (cell type enhanced, 1852.4 nCPM)
- TBC1D31 (TBC1 domain family member 31): (cell type enhanced, 99.1 nCPM)
- CHODL: (cell type enhanced, 132.7 nCPM)
- NALCN: (cell type enhanced, 459.7 nCPM)
- OLFM3: (cell type enhanced, 136.4 nCPM)
- DCLK1 (doublecortin like kinase 1): (cell type enhanced, 1061.1 nCPM)
- CELSR3: (cell type enhanced, 14.5 nCPM)
- ACTL6B: (group enriched, 37.7 nCPM)
- SAMD5: (cell type enhanced, 462.1 nCPM)
- KCNG3 (potassium voltage-gated channel modifier subfamily G member 3): (cell type enhanced, 69.7 nCPM)
- SERTM1: (cell type enhanced, 101.5 nCPM)
- NPAS4: (group enriched, 21.6 nCPM)
- TMEM163: (cell type enhanced, 536.0 nCPM)
- MAPK8IP2: (cell type enhanced, 40.7 nCPM)
- KCNJ5: (cell type enhanced, 39.5 nCPM)
- NRXN1: (cell type enhanced, 4225.1 nCPM)
- VWC2L: (cell type enhanced, 123.4 nCPM)
- MAP1A: (cell type enhanced, 137.2 nCPM)
- SSC4D: (cell type enhanced, 34.8 nCPM)
- JPH4: (group enriched, 130.7 nCPM)
- FSHB: (cell type enriched, 1605.8 nCPM)
- TMEM150C: (cell type enhanced, 155.2 nCPM)
- NKX2-2: (group enriched, 32.2 nCPM)
- SYN2: (cell type enhanced, 185.5 nCPM)
- RORB: (group enriched, 680.7 nCPM)
- SMIM18 (small integral membrane protein 18): (cell type enhanced, 25.0 nCPM)
- ZNF382: (cell type enhanced, 50.4 nCPM)
- ROBO2: (cell type enhanced, 1964.4 nCPM)
- ABCC8: (cell type enhanced, 89.8 nCPM)
- RGS7: (cell type enhanced, 640.9 nCPM)
- BICDL1: (cell type enhanced, 468.4 nCPM)
- SLC45A4: (cell type enhanced, 429.6 nCPM)
- TMEM229B: (cell type enhanced, 66.1 nCPM)
- MDGA1: (cell type enhanced, 45.7 nCPM)
- OR7C1: (cell type enhanced, 29.4 nCPM)
- CA8: (cell type enhanced, 432.3 nCPM)
- TMEM130: (group enriched, 228.3 nCPM)
- COL4A4 (collagen type IV alpha 4 chain): (cell type enhanced, 848.1 nCPM)
- MARCHF4: (cell type enhanced, 182.9 nCPM)
- MKX: (cell type enriched, 558.1 nCPM)
- BRSK2 (BR serine/threonine kinase 2): (cell type enhanced, 35.9 nCPM)
- TUB: (cell type enhanced, 218.8 nCPM)
- SCN3A: (cell type enhanced, 245.0 nCPM)
- GPR19 (G protein-coupled receptor 19): (cell type enhanced, 26.3 nCPM)
- LRRTM4 (leucine rich repeat transmembrane neuronal 4): (group enriched, 1243.8 nCPM)
- MYO7A: (cell type enhanced, 81.0 nCPM)
- CPNE7: (cell type enhanced, 38.9 nCPM)
- ANKH (ANKH inorganic pyrophosphate transport regulator): (cell type enhanced, 847.1 nCPM)
- KCNT2: (cell type enhanced, 602.7 nCPM)
- NR5A1: (cell type enhanced, 100.0 nCPM)
- DSCAM: (group enriched, 2491.5 nCPM)
- SPIRE2: (cell type enhanced, 214.2 nCPM)
- TGFBR3L: (cell type enriched, 948.8 nCPM)
- CDH18: (cell type enhanced, 675.7 nCPM)
- DRD2: (group enriched, 356.3 nCPM)
- MAGEC3: (cell type enhanced, 10.7 nCPM)
- PDE10A: (cell type enhanced, 2978.6 nCPM)
- FAAH2: (cell type enhanced, 413.0 nCPM)
- AMPD3: (cell type enhanced, 203.2 nCPM)
- TLL1: (cell type enhanced, 364.3 nCPM)
- FAXC: (cell type enhanced, 98.7 nCPM)
- FOXK1: (cell type enhanced, 469.4 nCPM)
- FSTL4: (cell type enhanced, 266.5 nCPM)
- NAV3: (cell type enhanced, 2382.7 nCPM)
- GPR176: (cell type enhanced, 82.4 nCPM)
- GH2: (group enriched, 13.7 nCPM)
- SEZ6: (cell type enhanced, 25.5 nCPM)
- CAPS2: (cell type enhanced, 264.8 nCPM)
- ZNF536: (cell type enhanced, 500.0 nCPM)
- DNAJC6: (cell type enhanced, 256.5 nCPM)
- SGCZ: (group enriched, 1756.1 nCPM)
- GAS2: (cell type enhanced, 461.0 nCPM)
- THBS4: (cell type enhanced, 256.1 nCPM)
- UVSSA: (cell type enhanced, 194.5 nCPM)
- SGCD: (cell type enhanced, 1052.1 nCPM)
- FAM9B: (cell type enhanced, 35.7 nCPM)
- NISCH: (cell type enhanced, 251.1 nCPM)
- SPSB4: (cell type enhanced, 74.8 nCPM)
- NLGN1: (cell type enhanced, 2989.7 nCPM)
- ENSG00000249773: (cell type enhanced, 13.4 nCPM)
- GRIK2: (cell type enhanced, 1125.5 nCPM)
- EPHA5: (cell type enhanced, 275.0 nCPM)
- ARK2C: (cell type enhanced, 84.0 nCPM)
- SNTG1: (cell type enhanced, 982.1 nCPM)
- PCOLCE2: (cell type enhanced, 661.1 nCPM)
- TENM1: (cell type enhanced, 599.5 nCPM)
- ASTN1: (group enriched, 479.1 nCPM)
- TSHZ1: (cell type enhanced, 197.0 nCPM)
- NPHP4: (cell type enhanced, 100.2 nCPM)
- FAM171B: (cell type enhanced, 185.8 nCPM)
- FBLN7: (cell type enhanced, 80.9 nCPM)
- CAMK2N2: (group enriched, 49.3 nCPM)
- DOCK3 (dedicator of cytokinesis 3): (cell type enhanced, 658.5 nCPM)
- CADPS: (cell type enhanced, 3528.8 nCPM)
- MACROD2: (cell type enhanced, 2543.9 nCPM)
- GPC4 (glypican 4): (cell type enhanced, 348.9 nCPM)
- MPPED1: (group enriched, 63.2 nCPM)
- ZBTB41: (cell type enhanced, 92.1 nCPM)
- KLHL1 (kelch like family member 1): (group enriched, 511.1 nCPM)
- NRG1: (group enriched, 7015.1 nCPM)
- RNF144A: (cell type enhanced, 358.4 nCPM)
- KCNJ6: (cell type enhanced, 396.4 nCPM)
- TMIE: (cell type enhanced, 6.7 nCPM)
- NBEA: (cell type enhanced, 1417.0 nCPM)
- CXXC4: (cell type enhanced, 149.0 nCPM)
- ADAMTS18 (ADAM metallopeptidase with thrombospondin type 1 motif 18): (cell type enhanced, 96.6 nCPM)
- RGPD6: (group enriched, 18.6 nCPM)
- ROBO1: (cell type enhanced, 5760.6 nCPM)
- CRHR2: (cell type enhanced, 16.0 nCPM)
- PDZD7: (cell type enhanced, 33.2 nCPM)
- SLC10A4: (cell type enhanced, 33.9 nCPM)
- PNMA8A: (cell type enhanced, 42.9 nCPM)
- NKAIN2: (cell type enhanced, 2378.6 nCPM)
- WSCD1: (cell type enhanced, 51.6 nCPM)
- OR10G3: (cell type enriched, 29.6 nCPM)
- UGT2A1: (cell type enhanced, 116.1 nCPM)
- ZDHHC11: (cell type enhanced, 98.8 nCPM)
- CNR1 (cannabinoid receptor 1): (group enriched, 128.9 nCPM)
- CD8B2 (CD8B family member 2): (cell type enhanced, 6.4 nCPM)
- ELAPOR2: (cell type enhanced, 240.1 nCPM)
- ADAM22: (cell type enhanced, 225.9 nCPM)
- CAMKK1: (cell type enhanced, 99.4 nCPM)
- KCND2: (group enriched, 2549.4 nCPM)
- HTATSF1: (cell type enhanced, 324.9 nCPM)
- CHRNA4: (cell type enhanced, 26.3 nCPM)
- DGKG: (cell type enhanced, 444.7 nCPM)
- GLB1L3: (cell type enhanced, 14.8 nCPM)
- NAP1L2: (cell type enhanced, 21.0 nCPM)
- TMPRSS7: (cell type enhanced, 7.6 nCPM)
- MCOLN1: (cell type enhanced, 84.9 nCPM)
- RGS11: (cell type enhanced, 68.3 nCPM)
- TRAPPC9 (trafficking protein particle complex subunit 9): (cell type enhanced, 886.2 nCPM)
- GJD2: (group enriched, 19.6 nCPM)
- PCDHGA1: (cell type enhanced, 24.2 nCPM)
- UNC13A: (cell type enhanced, 222.2 nCPM)
- SLC17A6: (group enriched, 65.4 nCPM)
- SLC8B1: (cell type enhanced, 337.8 nCPM)
- ENSG00000254706: (cell type enhanced, 12.9 nCPM)
- SOX6: (cell type enhanced, 1892.0 nCPM)
- KRTAP20-4: (group enriched, 2.9 nCPM)
- PCLO: (cell type enhanced, 865.3 nCPM)
- NCALD (neurocalcin delta): (cell type enhanced, 870.2 nCPM)
- KCNN2: (cell type enhanced, 282.4 nCPM)
- GRIK4: (cell type enhanced, 147.7 nCPM)
- SEMA3A: (cell type enhanced, 383.4 nCPM)
- ABCA5: (cell type enhanced, 717.7 nCPM)
- ACOT11: (cell type enhanced, 405.8 nCPM)
- FBXO16: (cell type enhanced, 275.1 nCPM)
- RGS6: (cell type enhanced, 741.2 nCPM)
- LSAMP: (cell type enhanced, 2528.9 nCPM)
- PCDHB10: (cell type enhanced, 13.4 nCPM)
- SHISA9: (cell type enhanced, 572.4 nCPM)
- PLPPR4: (group enriched, 198.2 nCPM)
- TRPC7: (cell type enhanced, 42.0 nCPM)
- MCHR1 (melanin concentrating hormone receptor 1): (group enriched, 3.0 nCPM)
- SCN8A: (cell type enhanced, 256.4 nCPM)
- FFAR4: (cell type enhanced, 111.5 nCPM)
- FSTL5: (cell type enhanced, 594.4 nCPM)
- NT5E: (cell type enhanced, 175.9 nCPM)
- MNX1: (cell type enhanced, 85.8 nCPM)
- RNFT2: (cell type enhanced, 66.6 nCPM)
- PLA2G4D: (cell type enhanced, 4.4 nCPM)
- PHKA1: (cell type enhanced, 206.3 nCPM)
- FSD1L: (cell type enhanced, 233.0 nCPM)
- SIX1: (cell type enhanced, 125.1 nCPM)
- ERC1: (cell type enhanced, 1727.7 nCPM)
- CNTN1: (cell type enhanced, 813.1 nCPM)
- WRN: (cell type enhanced, 462.6 nCPM)
- JAKMIP2: (cell type enhanced, 458.3 nCPM)
- SNAP91: (cell type enhanced, 547.7 nCPM)
- ZNF667: (cell type enhanced, 113.0 nCPM)
- DCC: (group enriched, 2012.7 nCPM)
- PHF21B: (cell type enhanced, 351.1 nCPM)
- LRP1B: (cell type enhanced, 3235.0 nCPM)
- SLC25A27: (cell type enhanced, 313.5 nCPM)
- IGSF1: (cell type enhanced, 119.6 nCPM)
- WNK2: (cell type enhanced, 448.7 nCPM)
- RNF180: (cell type enhanced, 249.2 nCPM)
- GPR50: (cell type enriched, 4.3 nCPM)
- DYNC2H1: (cell type enhanced, 481.2 nCPM)
- EYA1: (cell type enhanced, 1089.0 nCPM)
- MAST1 (microtubule associated serine/threonine kinase 1): (cell type enhanced, 62.9 nCPM)
- DNAH14: (cell type enhanced, 479.0 nCPM)
- GNAS: (cell type enhanced, 4354.4 nCPM)
- UBE2A (ubiquitin conjugating enzyme E2 A): (cell type enhanced, 489.8 nCPM)
- DIRAS1: (cell type enhanced, 12.7 nCPM)
- CPE: (cell type enhanced, 2673.1 nCPM)
- MTMR7: (cell type enhanced, 243.5 nCPM)
- SPTBN4 (spectrin beta, non-erythrocytic 4): (cell type enhanced, 154.2 nCPM)
- GNAO1: (cell type enhanced, 265.1 nCPM)
- STAC: (cell type enhanced, 502.6 nCPM)
- PPM1E: (cell type enhanced, 366.7 nCPM)
- NPTX2: (cell type enhanced, 335.9 nCPM)
- ARHGEF9: (cell type enhanced, 252.6 nCPM)
- SCG2: (cell type enhanced, 1184.6 nCPM)
- CFC1: (cell type enhanced, 12.9 nCPM)
- COL2A1: (cell type enhanced, 41.0 nCPM)
- GDAP1: (cell type enhanced, 334.6 nCPM)
- KCNH7: (group enriched, 928.1 nCPM)
- NCAM1: (cell type enhanced, 788.4 nCPM)
- APCDD1L: (cell type enhanced, 44.7 nCPM)
- PNPLA5: (cell type enhanced, 8.1 nCPM)
- IGFL4: (cell type enhanced, 49.0 nCPM)
- CTNNA2: (cell type enhanced, 1652.5 nCPM)
- SRPK3: (cell type enhanced, 24.3 nCPM)
- RIMS2: (cell type enhanced, 3098.9 nCPM)
- PLD3: (cell type enhanced, 902.1 nCPM)
- HFM1: (cell type enhanced, 487.7 nCPM)
- GJB7 (gap junction protein beta 7): (cell type enhanced, 83.4 nCPM)
- PLPPR5: (group enriched, 252.5 nCPM)
- GALNT13: (cell type enhanced, 605.1 nCPM)
- ETV1: (cell type enhanced, 232.5 nCPM)
- ATP1B3: (cell type enhanced, 3948.2 nCPM)
- GNA12 (G protein subunit alpha 12): (cell type enhanced, 340.4 nCPM)
- ATCAY: (cell type enhanced, 84.8 nCPM)
- DGKK: (cell type enhanced, 94.9 nCPM)
- ARFGAP1: (cell type enhanced, 90.7 nCPM)
- GLRA3: (cell type enhanced, 63.0 nCPM)

Gene class: Elevated expression in Pituitary endocrine cells (cell type group)
